Set: Fetal Development-L2-Stomach-Neuroendocrine Cells
Species: Homo sapiens
Database: Enrichr library Azimuth 2023
Set type: marker genes of a cell type
Resource: https://azimuth.hubmapconsortium.org/

Genes (9):
- CHGA (chromogranin A)
- CLDN18 (claudin 18)
- DIP2B (DIP2 acetate--CoA ligase B (putative))
- GHRL (ghrelin and obestatin prepropeptide)
- HS3ST4 (heparan sulfate-glucosamine 3-sulfotransferase 4)
- HS6ST3 (heparan sulfate 6-O-sulfotransferase 3)
- LINC00261 (long independently transcribed non-coding RNA 261)
- RFX6 (regulatory factor X6)
- SLC38A11 (solute carrier family 38 member 11)
